Organism: Homo sapiens
Source: MSigDB 2026.2.Hs, GO biological process

Members (275):
CLEC4M RAMP3 SDC1 AP2S1 RAB5A GTF2H2 AAK1 SNCA DLG4 MIR205 TBC1D5 FLOT1 CD36 ITSN2 SCYL2 BICD1 RABEPK ARHGAP27 PIP5K1C SCARF1 AP2M1 LMBRD1 DKK1 FNBP1L SLC9B2
GRK2 GAS7 DMBT1 ANKRD13B MIR199A1 RIN3 NECAB2 CAV2 AMN LRP1 LRPAP1 AP1S1 ATXN2 NCDN IL4 APP FCER1G EPN1 INSR MSR1 VLDLR USP6 SELE SYNJ2 CBL
PIK3CB DNAJC6 MTMR2 SCARB2 EPS15 CCL19 HIP1 ANKRD13A VEGFA ITGB1 SYK PPP3R1 PCSK9 HAMP DAB2 MAGI2 APOC3 HSPG2 FCMR STON2 CCDC158 ATAD1 FCHSD2 ARHGEF37 GHR
SGIP1 OPHN1 MARCO RAB21 APELA GSG1L EFNB2 DRD3 CCR7 DRD2 UNC119 APOC2 LRP3 GREM1 NLGN3 TPCN2 HSPA8 LRP2 ANKRD13D SH3GL3 PPT1 NEU3 ARRB1 SNX9 AP1B1
TMEM108 RNASEK SDCBP DLL1 AP2B1 PICK1 EPN2 RALBP1 PLXNB2 NUMB RAC1 HPCA B2M CLTC LY75 APOC1 GAK PICALM CLN3 LDLRAP1 SNX1 HIP1R RAB9A CEACAM1 CCDC32
PLA2R1 HMMR APOA5 ASGR1 MYCBPAP USP46 CLTA RNF216 ACE2 CLTCL1 LDLR ITGA4 INPP5F LPAR1 ENTHD1 GRB2 NEDD4 FOLR1 CLU IQSEC2 STON1 CXCL16 BMP2K WASL RAMP2
GRIA1 ARRB2 ARR3 SERPINE1 CD81 ACKR3 UBQLN2 SAG ADRB2 RALB APLN GRK4 SORL1 LYVE1 CALCRL SYT17 FMR1 CD63 DPP4 FPR2 VAC14 CCL21 MIR185 FCER2 CD14
SMAP1 CLTB LILRB4 LMBR1L PLCG2 GRK3 CTTN CXCR1 IGHE CXCR2 CANX APOE ITGAM DNAJC13 IQSEC3 IQSEC1 LILRB1 VTN FCHO1 WASF1 RAB31 ITGB2 ABCA2 C3 EGF
RAB9B WNT3A STAB2 HFE AP3M1 NTF3 ITCH TFRC CXCL8 SYNJ1 CUBN DNM2 SUSD4 LDLRAD3 EPN3 STAB1 ITSN1 DRD4 TAMALIN AP2A1 ENTREP1 LRP1B MRC1 NRG1 MKLN1
HGS ANGPT1 PIKFYVE TF CALY AP2A2 H1-1 ARAP1 CD9 WDR54 GPR107 DTNBP1 MIR17 MIR27B TNK2 RAB15 RAMP1 CLEC9A ADIPOQ RABEP1 PI4KB ARF1 MDM2 AHI1 RSPO1
ITGB3 DNM1 TFR2 ARC SNAP91 SIGLEC1 USH1G CAV3 ARF6 APLNR DGKD NEDD4L CALCA CTSL MYO6 ADM PDLIM7 SFRP4 ANXA2 RALA FCGR2B MICALL1 CAV1 FCHO2 MRC2

Gene set: GOBP_RECEPTOR_MEDIATED_ENDOCYTOSIS
receptor-mediated endocytosis
Exact source: GO:0006898
